# D-aspartate import across plasma membrane (GO:0070779)

Organism: Homo sapiens
Source: miEAA, GO Annotations indirect mature

microRNAs (80):
hsa-miR-1237-3p, hsa-miR-124-3p, hsa-miR-1248, hsa-miR-1255a, hsa-miR-1255b-5p, hsa-miR-1273h-5p, hsa-miR-1324, hsa-miR-149-3p, hsa-miR-15a-3p, hsa-miR-186-5p, hsa-miR-1908-5p, hsa-miR-1910-5p, hsa-miR-200c-3p, hsa-miR-204-5p, hsa-miR-211-5p, hsa-miR-2113, hsa-miR-24-3p, hsa-miR-30a-3p, hsa-miR-30b-3p, hsa-miR-30c-1-3p, hsa-miR-30c-2-3p, hsa-miR-30d-3p, hsa-miR-30e-3p, hsa-miR-31-5p, hsa-miR-3122,
hsa-miR-3176, hsa-miR-3190-5p, hsa-miR-335-5p, hsa-miR-3689a-3p, hsa-miR-3689b-3p, hsa-miR-3689c, hsa-miR-383-3p, hsa-miR-3913-5p, hsa-miR-3922-3p, hsa-miR-4284, hsa-miR-4287, hsa-miR-4469, hsa-miR-450a-1-3p, hsa-miR-455-3p, hsa-miR-4641, hsa-miR-4659a-3p, hsa-miR-4659b-3p, hsa-miR-4685-3p, hsa-miR-4713-5p, hsa-miR-4728-5p, hsa-miR-4743-5p, hsa-miR-497-3p, hsa-miR-500a-5p, hsa-miR-501-5p, hsa-miR-5010-3p,
hsa-miR-548as-3p, hsa-miR-5586-5p, hsa-miR-564, hsa-miR-629-3p, hsa-miR-6512-3p, hsa-miR-6513-5p, hsa-miR-652-5p, hsa-miR-663a, hsa-miR-6720-5p, hsa-miR-6744-5p, hsa-miR-6776-3p, hsa-miR-6779-5p, hsa-miR-6780a-5p, hsa-miR-6785-5p, hsa-miR-6787-5p, hsa-miR-6788-5p, hsa-miR-6799-5p, hsa-miR-6832-3p, hsa-miR-6835-3p, hsa-miR-6849-3p, hsa-miR-6867-3p, hsa-miR-6868-3p, hsa-miR-6875-3p, hsa-miR-6883-5p, hsa-miR-7106-5p,
hsa-miR-7113-3p, hsa-miR-758-3p, hsa-miR-7977, hsa-miR-887-5p, hsa-miR-96-5p
